Organism: Mus musculus
Source: Alliance of Genome Resources disease annotations
Evidence codes: IEA electronic annotation

Associated genes (1):
- Cog4 (component of oligomeric golgi complex 4): implicated via orthology, IEA based on COG4 (Hsa), cog4 (Dre), cogc-4 (Cel)

Disease: Saul-Wilson syndrome
A bone development disease characterized by early developmental delay primarily involving speech, distinct facial features, short stature, brachydactyly, clubfoot deformities, cataracts, and microcephaly that has material basis in heterozygous mutation in the COG4 gene on chromosome 16q22.1.
Identifier: DOID:0111673
Synonyms: MICROCEPHALIC OSTEODYSPLASTIC DYSPLASIA; microcephalic osteodysplastic dysplasia, Saul-Wilson type; SWILS
Parent terms: is a autosomal dominant disease; is a osteochondrodysplasia
